# male gonad development

Organism: Macaca mulatta
Source: Gene Ontology annotations
Aspect: biological process
Evidence codes: IBA biological aspect of ancestor; IEA electronic annotation; ISS sequence or structural similarity

The process whose specific outcome is the progression of the male gonad over time, from its formation to the mature structure.

Genes annotated directly (4):
- FSHR (follicle stimulating hormone receptor): involved in, IBA; IEA
- SOX9 (SRY-box transcription factor 9): involved in, IEA; ISS
- SRD5A2 (steroid 5 alpha-reductase 2): involved in, IBA; IEA
- NR0B1 (nuclear receptor subfamily 0 group B member 1): involved in, IBA; IEA; ISS

Genes annotated directly: involved in, IEA (25):
- ACE (angiotensin I converting enzyme)
- COL9A3 (collagen type IX alpha 3 chain)
- DNAAF11 (dynein axonemal assembly factor 11)
- FGF9 (fibroblast growth factor 9)
- GATA1 (GATA binding protein 1)
- GATA3 (GATA binding protein 3)
- GATA4 (GATA binding protein 4)
- GATA6 (GATA binding protein 6)
- GJA1 (gap junction protein alpha 1)
- INHBA (inhibin subunit beta A)
- KIT (KIT proto-oncogene, receptor tyrosine kinase)
- KITLG (KIT ligand)
- LOC711440 (aldo-keto reductase family 1 member C3)
- LRP2 (LDL receptor related protein 2)
- NKX3-1 (NK3 homeobox 1)
- NR5A1 (nuclear receptor subfamily 5 group A member 1)
- REN (renin)
- SIX4 (SIX homeobox 4)
- TFAP2C (transcription factor AP-2 gamma)
- TGFB2 (transforming growth factor beta 2)
- WNT2B (Wnt family member 2B)
- WNT4 (Wnt family member 4)
- WNT5A (Wnt family member 5A)
- WT1 (WT1 transcription factor)
- ZFP42 (ZFP42 zinc finger protein)

Genes annotated directly: involved in, IBA (18):
- A0A1D5QP04
- A0A5F7ZIX6
- ADAM1 (a disintegrin and metalloproteinase domain 1)
- ADAM18 (ADAM metallopeptidase domain 18)
- ADAM2 (ADAM metallopeptidase domain 2)
- ADAM20 (ADAM metallopeptidase domain 20)
- ADAM21 (ADAM metallopeptidase domain 21)
- ADAM29 (ADAM metallopeptidase domain 29)
- ADAM30 (ADAM metallopeptidase domain 30)
- AR (androgen receptor)
- C18H18orf63 (chromosome 18 C18orf63 homolog)
- LHCGR (luteinizing hormone/choriogonadotropin receptor)
- LOC114679594 (disintegrin and metalloproteinase domain-containing protein 20-like)
- LOC709999 (disintegrin and metalloproteinase domain-containing protein 1a-like)
- LOC713573 (disintegrin and metalloproteinase domain-containing protein 21-like)
- LOC713632 (disintegrin and metalloproteinase domain-containing protein 20-like)
- SRD5A1 (steroid 5 alpha-reductase 1)
- TEX19 (testis expressed 19)

Further genes annotated to more specific terms (4):
ADGRG1, AMH, ING2, RARA

Identifier: GO:0008584
Synonyms: testicular development; testis development
Parent terms: is a gonad development; part of development of primary male sexual characteristics
Child terms with annotated genes: Leydig cell differentiation (1); Sertoli cell differentiation (2); seminiferous tubule development (2)
